# POU2F3 (POU class 2 homeobox 3)

Organism: Homo sapiens
Source: ChEA3 tissue library, upper GI
Content: genes co-expressed with the factor in samples of this tissue

Co-expressed genes (300):
CRB1, LRTM1, OR2AH1P, RP11-22C8.1, KLLN, SFI1, RP11-154D6.2, RP13-93L13.2, RPS3AP46, SENP7, HTATSF1P1, BAP1, RP11-347C12.9, ZNF268, NDUFB8P1, SLITRK2, ESRRB, AC098614.3, FAM124A, VN1R8P, SSX14P, RP11-179A10.2, RP1-321E8.4, SULT1A1, OR4C50P,
ZNF414, NABP1, RP11-137F15.1, SEC63P2, PLA2G4C, AC019185.3, HMGN1P14, OR51N1P, HMGB1P32, RP3-455H14.1, NOG, FAM231C, RP11-93H10.1, RP11-287F9.1, RP1-34L19.1, CTD-2313J17.3, HS3ST3B1, OR5W1P, TPRX1P1, OR4G11P, ZNF397, RP5-994D16.11, GPM6A, NKX3-1, PRCP,
EMX2, GMFB, MTND5P17, DEFB106B, RP11-93O17.2, LMO3, ZNF26, CACNA1A, RP11-217O12.1, SYT14, ARID3A, HSPA8P17, RP11-290O12.1, FADS3, RP11-42L13.3, COX6CP4, KLHL34, IREB2, TRIM41, PPARA, EYA3, NLRP4, PRTN3, GPR137C, PCDHB1,
RP11-496B10.1, RP11-24B13.2, TTC39C, RP11-628J14.1, RP11-219H23.2, TMEM106B, TBR1, BROX, CADPS, AC006509.7, OR5H4P, RP13-157F18.2, CTD-2012B7.1, LYZL4, WIPF3, OR6K2, CKBP1, TNFRSF13C, CCNI2, MRPS18BP2, SLC2A4, OR52Q1P, NR6A1, GPR32P1, MARCHF6,
MYOG, COX7B, RP11-355B11.1, RP11-248C1.4, GDPGP1, SLC25A3P1, EIF3LP3, TRMT112P7, SCIN, AC104389.31, RP11-325O24.5, RIC8B, ZNF557, RP11-439K3.4, RP1-253B10.2, SLC3A1, PPM1N, ZSWIM1, GVINP2, USF1, MMAB, HS3ST1, DCD, MIA2, RP11-484L7.1,
RP11-696N14.3, SHOX, TPRKBP1, GSTM3, MED15P7, DDX10P2, PLD5, L2HGDH, CTD-2561J22.1, AC104389.2, GCNT4, ACTR3BP5, SENP5, HTN1, OSBPL6, SCAND2P, MTND2P24, OR14I1, MGAT2P1, RP11-59H1.1, SLC13A5, PRRG3, RP11-35N6.6, PSMA6P2, EYA1,
TPH1, FBXL17, PLEKHA3, RP11-456A14.1, RP11-368M16.7, NF1P6, FYB2, ASTN2, PGBD4, RP11-288D15.1, RP6-43L17.1, RP13-539F13.2, MORN3, UGT2B11, THAP12P4, PLAC9, PLCE1, KLRC1, RP11-229P13.2, OR5H5P, CDC20P1, TAAR5, RPL23AP26, THUMPD1P1, SMCP,
GTF2IP13, SPATA17, GRIN2A, RP11-1379J22.7, SSX9P, TCTN1, OR8H2, SLC24A2, PCDHGA10, RP11-507K13.4, C8orf34, SPATA4, SLC30A7, CTD-2267D19.7, RAC1P9, IGKV3-31, RPL32P14, ASPA, SAMD3, SDC3, NDUFS5P5, AC000367.1, NTNG1, RGS21, RP11-1217F2.22,
SINHCAFP3, XXBAC-BPGBPG34I8.2, AC073465.1, MIMS1, SALL4P5, ZNF7, ADAM17, RP3-472M2.2, PCDHA4, RP11-274E7.1, RP5-928E24.4, ZNF426, RDH11, ZNF541, RP13-24G8.2, SKP1P3, ZNF70, RPL13AP, CTB-23I7.2, MIXL1, RP11-617J18.1, RPSAP48, CTD-2062F14.2, GIGYF1, ZC3H11D,
ERCC4, CALCB, SNRPBP1, RP11-329N22.2, CEP43, DMWD, FBXO15, RP11-274M17.1, BAG4, CICP27, ZNF333, AC005255.6, ARL6IP1P3, MTCO3P20, CTD-2045M21.1, MIX23P2, AC132479.4, ANKRD1, RBFOX3, RP11-333E13.4, OR10AE3P, OR52N4, XKR3, USP27X, CDH7,
FAM133B, RIC3, ZNF83, NLRP9P1, RP11-114H24.2, CFAP69, KLHL30, LRRC69, SALL4P1, RP11-486M3.2, MRPS23, RP5-1068H6.1, NPM1P11, OR9Q1, SRGAP1, ELL2P3, STRIP2, ZNHIT1, TTC19, SCD5, ZNF891, RBM22P6, AL023875.1, LCMT2, MTND4P1,
TRABD2A, AVL9, BTBD7P1, HEPACAM, RP11-374I15.1, REXO1L1P, RPL32P28, CA14, RP11-252I14.1, LLNLF-187D8.1, RILPL2, RPSAP71, RP1-199H16.6, FAUP2, RP1-276J11.2, RP11-409K15.1, CTD-2224J9.8, ITGAX, PAX5, ME2, CTD-2299E8.1, PLA2G12A, RNASE13, IGBP1P4, RNF6P1
